Organism: Canis lupus familiaris
Source: Gene Ontology annotations
Aspect: biological process
Evidence codes: IEA electronic annotation

Genes annotated directly (1):
- LCT (lactase): involved in, IEA

GO term: quercetin catabolic process
The chemical reactions and pathways resulting in the breakdown of quercetin.
Identifier: GO:1901733
Synonyms: quercetin breakdown; quercetin catabolism; quercetin degradation
Parent terms: is a flavonoid catabolic process; is a flavone metabolic process
